SLC26A3 (Homo sapiens): relations recorded in MSigDB transcription factor motif sets

SLC26A3 has its expression controlled by ALX1; ESRRA; GFI1; HNF1A; HNF4A; LEF1; PITX2; STAT4; STAT5A; TRAF4; VDR.